# adenosine 5'-(hexahydrogen pentaphosphate) catabolic process

Organism: Candida dubliniensis CD36
Source: Gene Ontology annotations
Aspect: biological process
Evidence codes: IEA electronic annotation

The chemical reactions and pathways resulting in the breakdown of adenosine 5'-(hexahydrogen pentaphosphate).

Genes annotated directly (1):
- CD36_52040 (polyphosphatase): acts upstream of or within, IEA

Identifier: GO:1901911
Synonyms: adenosine 5'-(hexahydrogen pentaphosphate) breakdown; adenosine 5'-(hexahydrogen pentaphosphate) catabolism; adenosine 5'-(hexahydrogen pentaphosphate) degradation
Parent terms: is a purine ribonucleotide catabolic process
